Connexin-23 (Cx23)
Therapeutic Target Database, literature-reported target

Gene: GJE1
Synonyms: Putative gap junction epsilon-1 protein
Class: Gap junction-forming connexin
Function: Does not form functional gap junctions. Mediates calcium-independent ATP release, suggesting activity as a hemichannel.

Drugs by highest clinical status
Investigative: octanol (inhibitor)
